Meckel syndrome 9
Rattus norvegicus, Rat Genome Database disease ontology annotations

A Meckel syndrome that has material basis in compound heterozygous mutation in the B9D1 gene on chromosome 17p11.2.

Identifier: DOID:0061294
Synonyms: Meckel Syndrome, Type 9; MKS9
Parent terms: is a autosomal recessive disease; is a Meckel syndrome
Evidence codes: ISO sequence orthology

Genes annotated directly (2):
- B9d1 (B9 domain containing 1): ISO from OMIM; ISO from ClinVar PMID:17576681
- Prmt9 (protein arginine methyltransferase 9): ISO from ClinVar PMID:25741868
